Organism: Homo sapiens
Source: ChEA3 tissue library, osteoblast
Content: genes co-expressed with the factor in samples of this tissue

Co-expressed genes (300):
IGFBP4, CD81, UBL4B, CTDSP2, RARG, SEMA3B, ZFP36L2, SCN1B, LRRC75B, TMEM200B, ARHGEF40, RP11-813P10.2, NUMBL, MARVELD1, IL11RA, PRRT2, ABCC1, SLC27A3, CNPY4, PHF2, NID1, ZFP36L1, CDC20P1, BOC, FBXL7,
ZFTA, RCC1L, DCN, CAMKK2, LAMB2, TIMP2, ATP8B2, NPR2, WDR91, KLF4, TMEM100, ZDHHC1, KIF7, CNOT12, GFOD3P, GTF2IRD1, ZFP36, PDZRN3, SUSD6, CYB561D1, ADIRF, MOB3C, COL16A1, PGAP3, GSTM5,
PTPRA, CIC, CCR7, APP, MRGPRF, ID2, CBX6, ZNF503, FAM110B, TNS2, SGCE, ARHGAP23, ACAP3, SLC35E2B, PKDCC, PTN, SLC9A8, TRPV4, COL1A1, RBMS1, PBX1, KLHDC9, GAS1, ZCCHC24, NADK,
C1S, ZHX2, PRX, EML3, SKI, FMOD, PCDHGB7, LAPTM4A, LRRK2, ADAMTSL5, IGF1R, VASN, OS9, RP11-96C23.11, GLIS2, SETD1B, RADIL, MIDN, GLCCI1, SULF2, ZNF302, MLLT6, SLC9A5, CD27, C15orf62,
SIRT3, CRTC3, SLC38A4, ZNF512B, MOSMO, SEMA3F, TIMP1, MTSS2, NR4A1, MDFIC, MC1R, CPT1A, ANKRD29, LRFN4, SKOR1, CREBBP, LDB2, ZMIZ1, METRNL, DENND3, TREX2, SLC7A8, NEK9, DCST2, CPXM2,
CACNA1C, GGTLC4P, NLGN3, C1R, HSPG2, RP11-106M3.2, NFIL3, SORBS3, RNF135, CAPN3, CRAMP1, EPHX1, BCL9L, APLP2, AC000078.5, ZC3H12C, SIK2, C10orf105, PRPF40B, JUNB, XPNPEP2, STIMATE, ZCCHC2, FGD1, PLXNA2,
SLC61A1, HS6ST1, UNC119B, ANO8, NAB2, MN1, RP11-266L9.6, HDAC7, KLF13, LTBP4, SLC9A9, SDAD1P2, LRP10, SEMA4A, MPPE1, PTPRU, PODN, SLC7A7, PRR12, FHIP2B, MTMR9LP, BMS1P3, OXT, SELENBP1, PDE4A,
MID1, MKX, CSDC2, TAFAZZIN, SMPDL3A, SDCBP2, NAXD, SLC12A9, ID3, ADAMTSL4, SLC30A1, DTX4, C6orf89, DLG5, WASF2, THRA, ZMYND15, P4HTM, ATXN7L2, LAMA3, WLS, NFIX, TFAP2E, CD248, PRRX2,
DENND4B, BCL3, MSL1, PIGT, PLXNB1, CHRD, NR4A3, TMEM43, ANKS6, ERBB2, TBC1D13, KMT2B, ZBTB4, RP11-157J24.1, IGFBP5, B3GNT8, CAMK2N1, ABCC5, TUBBP6, KLF3, APPL2, CNTNAP1, SCML2P2, PNPLA7, TESK1,
TAPBPL, PPARGC1A, FRS3, ANTXR1, GDPD5, NFE2L2, LAMP1, SLIT3, HCG4P7, PLPP3, AC093838.4, ATP2A2, DGCR2, IFFO1, LRP1, SLC12A1, R3HDM2, MUM1, BAHCC1, PLD2, RP11-266L9.3, BDKRB2, EEF1A1P26, IRX2-DT, NAALADL1,
GPR37, OR52N3P, ATG16L1, RNASEL, PRRX1, ZC3H7B, TMEM248, CDC42EP4, MTHFSD, CBLN3, CALHM2, FNDC3A, PLAC9, NAPRT, OLFML1, LAMP5, STK36, GPR153, SGSH, RBP5, LHFPL6, MAP3K8, ZNF862, KAZALD1, GABARAPL1,
ANKRD23, TMEM198B, POU6F1, GPR161, IGF1, CYP21A2, HGSNAT, TNRC6C, GUSB, RP11-10A7.1, BRD4, ABHD15, SPIN2A, TNRC18, MADD, CYBRD1, NIPAL2, SLC9B2, IRX1, AHCYL1, GLI3, FLRT3, CBX7, MLLT1, HDAC4

Transcription factor: ALX3 (ALX homeobox 3)
